Organism: Homo sapiens
Source: Harmonizome dataset GAD Gene-Disease Associations
Set type: disease
Association: gene-disease associations curated from genetic association studies
Measurement: genetic association by data aggregation from genome-wide association and other genetic association studies

Genes (11):
GRIN2A GRIN2B GRIK2 TBP GSTO1 HEXA HTT UCHL1 JPH3 GSTO2 FEN1

Gene list: huntington's disease
A neurodegenerative disease and an autosomal dominant disease that is characterized by unwanted choreatic movements, behavioral and psychiatric disturbances and dementia and has_material_basis_in expansion of CAG triplet repeats (glutamine) resulting in neuron degeneration affecting muscle coordination, cognitive abilities. (Human Disease Ontology, DOID_12858)
